# abolished transcription during meiotic cell cycle

Organism: Schizosaccharomyces pombe
Source: PomBase single-locus phenotype annotations

A cellular process phenotype in which transcription does not occur during the meiotic cell cycle. All genes, or a specific subset of genes, may be affected.

Genes whose perturbation gives this phenotype (1):
- mei4 (DNA-binding forkhead transcription factor, meiotic Mei4): mei4delta (deletion, transcript expression level) PMID:21775631

Identifier: FYPO:0004986
Synonyms: transcription abolished during meiotic cell cycle
Parent terms: is a abolished transcription
